GO term: equatorial cell cortex
Species: Gallus gallus
Database: Gene Ontology annotations
Description: The region of the cell cortex in a mitotically dividing cell that flanks the central spindle and corresponds to the site of actomyosin ring formation that results in cleavage furrow formation and ingression.
Identifier: GO:1990753
Parent terms: is a cell cortex region; part of cell division site
Aspect: cellular component
Evidence codes: IEA electronic annotation

Genes annotated directly (1):
- ARHGAP19 (Rho GTPase activating protein 19): located in, IEA
